SOBP (Homo sapiens): relations recorded in curated interaction databases

SOBP interacts with CELF3 (IntAct/BioGRID/HPRD) [PMID 16169070]; CTBP1 (IntAct/BioGRID) [PMID 21900206, 31041561]; HNRNPL (BioGRID) [PMID 28611215]; MIF (BioGRID) [PMID 35271311]; SOX6 (IntAct/BioGRID) [PMID 35140242]; SUMO2 (BioGRID) [PMID 23086935, 29120074]; VIRMA (BioGRID) [PMID 29507755].